Organism: Homo sapiens
Source: Gene Ontology annotations
Aspect: biological process
Evidence codes: IDA direct assay; IEA electronic annotation; IMP mutant phenotype; ISS sequence or structural similarity

Genes annotated directly (3):
- TREM2 (triggering receptor expressed on myeloid cells 2): involved in, ISS; IEA
- CLU (clusterin): involved in, IDA PMID:15857407
- CX3CL1 (C-X3-C motif chemokine ligand 1): involved in, IMP PMID:12125082

Genes annotated directly: involved in, IEA (4):
CSF1R, IL33, IL34, CSF1

GO term: microglial cell proliferation
The expansion of a microglial cell population by cell division.
Identifier: GO:0061518
Parent terms: is a glial cell proliferation; is a macrophage proliferation
